Aplasia/Hypoplasia of the distal phalanges of the hand
Homo sapiens, Human Phenotype Ontology gene annotations

Absence or underdevelopment of the distal phalanges.

Identifier: HP:0009835
Synonyms: Absent/hypoplastic distal phalanges; Absent/small outermost finger bone of the hand; Absent/underdeveloped outermost finger bone of the hand; Aplasia/Hypoplasia of the distal phalanges; Aplastic/hypoplastic distal phalanges; Hypoplastic to absent terminal phalanges
Parent terms: is a Aplasia/Hypoplasia of the phalanges of the hand; is a Abnormal distal phalanx morphology of finger
Child terms with annotated genes: Aplasia of distal finger phalanx (12); Short distal phalanx of finger (124)

Genes with this phenotype in their diseases (3):
- FIG4 (FIG4 phosphoinositide 5-phosphatase): Yunis-Varon syndrome (OMIM:216340, 19/21)
- NOG (noggin): brachydactyly type B2 (OMIM:611377, frequent)
- ROR2 (ROR family WNT receptor 2): brachydactyly type B1 (OMIM:113000, very frequent)

Further genes annotated to more specific terms (127):
ARSL, PRKACB, MTOR, BMPR1B, COG4, PIGN, KCNH1, SMARCA2, MED16, BRF1, VAC14, MAP3K7, SLC25A24, COL10A1, GLI1, ARID2, KCNJ8, GeneID:105259599, PTHLH, NFIX, DYNC2LI1, DLL4, DVL1, MAU2, VPS35L,
GNAS, EDA2R, CHST11, ZMPSTE24, NOTCH1, RPS6KA3, SOX11, GNPNAT1, PIGL, ARHGAP31, PIGO, ARID1B, COL2A1, NOTCH2, KCNN3, BCR, LBR, SMARCE1, DOCK6, FTSJ1, IFT57, PDGFRB, CBFB, TBX3, POR,
PIK3CD, GPC4, PHF6, CWC27, ARID1A, KDM5C, MCTP2, PIGW, VKORC1, IHH, ERI1, GPC3, IGF2, POC1A, EVC, PIGY, PIGB, ZBTB20, IFT122, JAG1, CHST3, SMARCB1, HOXD13, FLNB, LMNA,
STAMBP, CLCN7, NSDHL, CRIPT, PRKACA, PIGF, WDR35, PGAP2, RBPJ, MAPK1, TWIST1, GLI3, GJA8, GJA5, TGFBR2, KNSTRN, COMP, PTCH1, TRPS1, CHUK, FLNA, PCNT, NXN, GGCX, HNRNPR,
MGP, EOGT, HOXA13, WDR19, CRKL, EDA, EVC2, CCDC22, IFT52, IFT43, PGAP3, ASCC3, SETBP1, ABCC9, PIGS, TBC1D24, TRPV4, ALG6, GDF5, PRMT7, ACTL6B, PIGV, PTBP1, FN1, ATP6V1B2,
ACP5, SALL4
